# negative regulation of excitatory postsynaptic potential (GO:0090394)

Organism: Homo sapiens
Source: miEAA, GO Annotations indirect mature

microRNAs (177):
hsa-miR-103a-3p, hsa-miR-105-5p, hsa-miR-106a-3p, hsa-miR-106a-5p, hsa-miR-106b-3p, hsa-miR-106b-5p, hsa-miR-107, hsa-miR-10a-5p, hsa-miR-10b-5p, hsa-miR-1226-3p, hsa-miR-1237-3p, hsa-miR-1243, hsa-miR-1248, hsa-miR-1250-3p, hsa-miR-1277-5p, hsa-miR-128-3p, hsa-miR-1287-5p, hsa-miR-130a-3p, hsa-miR-130a-5p, hsa-miR-130b-3p, hsa-miR-130b-5p, hsa-miR-1324, hsa-miR-139-3p, hsa-miR-141-3p, hsa-miR-142-5p,
hsa-miR-144-3p, hsa-miR-148b-3p, hsa-miR-152-3p, hsa-miR-153-3p, hsa-miR-153-5p, hsa-miR-155-3p, hsa-miR-155-5p, hsa-miR-17-3p, hsa-miR-17-5p, hsa-miR-181a-5p, hsa-miR-181b-5p, hsa-miR-181c-5p, hsa-miR-182-5p, hsa-miR-18a-5p, hsa-miR-190a-3p, hsa-miR-190b-5p, hsa-miR-193a-3p, hsa-miR-193b-3p, hsa-miR-19a-3p, hsa-miR-19b-3p, hsa-miR-200a-3p, hsa-miR-200a-5p, hsa-miR-200b-3p, hsa-miR-200c-3p, hsa-miR-200c-5p,
hsa-miR-203b-5p, hsa-miR-205-5p, hsa-miR-20a-3p, hsa-miR-20a-5p, hsa-miR-20b-5p, hsa-miR-21-3p, hsa-miR-21-5p, hsa-miR-214-3p, hsa-miR-216a-5p, hsa-miR-216b-3p, hsa-miR-217-5p, hsa-miR-22-3p, hsa-miR-221-3p, hsa-miR-222-3p, hsa-miR-223-5p, hsa-miR-23a-3p, hsa-miR-23b-3p, hsa-miR-23c, hsa-miR-25-3p, hsa-miR-26a-1-3p, hsa-miR-26a-2-3p, hsa-miR-26a-5p, hsa-miR-26b-5p, hsa-miR-29a-3p, hsa-miR-29a-5p,
hsa-miR-29b-3p, hsa-miR-29c-3p, hsa-miR-301a-3p, hsa-miR-301a-5p, hsa-miR-301b-3p, hsa-miR-302a-3p, hsa-miR-3144-3p, hsa-miR-32-5p, hsa-miR-3201, hsa-miR-320a-3p, hsa-miR-323a-3p, hsa-miR-335-5p, hsa-miR-34a-3p, hsa-miR-34a-5p, hsa-miR-3652, hsa-miR-3654, hsa-miR-3658, hsa-miR-3671, hsa-miR-370-5p, hsa-miR-375-3p, hsa-miR-376a-5p, hsa-miR-377-3p, hsa-miR-382-5p, hsa-miR-425-5p, hsa-miR-4272,
hsa-miR-429, hsa-miR-4328, hsa-miR-4430, hsa-miR-4505, hsa-miR-4653-3p, hsa-miR-4666b, hsa-miR-4753-3p, hsa-miR-4768-5p, hsa-miR-4791, hsa-miR-4797-5p, hsa-miR-486-5p, hsa-miR-492, hsa-miR-494-3p, hsa-miR-494-5p, hsa-miR-5003-3p, hsa-miR-501-3p, hsa-miR-5011-3p, hsa-miR-5011-5p, hsa-miR-502-3p, hsa-miR-518c-3p, hsa-miR-519a-3p, hsa-miR-519c-3p, hsa-miR-519d-3p, hsa-miR-520d-5p, hsa-miR-524-5p,
hsa-miR-543, hsa-miR-548ac, hsa-miR-548as-3p, hsa-miR-548av-3p, hsa-miR-548bb-3p, hsa-miR-548d-3p, hsa-miR-548h-3p, hsa-miR-548z, hsa-miR-550b-3p, hsa-miR-574-5p, hsa-miR-5787, hsa-miR-582-3p, hsa-miR-582-5p, hsa-miR-603, hsa-miR-607, hsa-miR-6074, hsa-miR-6083, hsa-miR-6128, hsa-miR-636, hsa-miR-638, hsa-miR-6501-3p, hsa-miR-6504-3p, hsa-miR-6507-5p, hsa-miR-6512-5p, hsa-miR-652-5p,
hsa-miR-6718-5p, hsa-miR-6758-3p, hsa-miR-6809-3p, hsa-miR-6817-3p, hsa-miR-6826-5p, hsa-miR-6831-3p, hsa-miR-6833-3p, hsa-miR-6842-3p, hsa-miR-6843-3p, hsa-miR-6848-3p, hsa-miR-6867-5p, hsa-miR-6873-3p, hsa-miR-7-1-3p, hsa-miR-7-2-3p, hsa-miR-7110-3p, hsa-miR-718, hsa-miR-744-3p, hsa-miR-7853-5p, hsa-miR-7856-5p, hsa-miR-8066, hsa-miR-8485, hsa-miR-889-5p, hsa-miR-92a-1-5p, hsa-miR-92a-3p, hsa-miR-92b-3p,
hsa-miR-93-5p, hsa-miR-942-5p
